Relations of Homo sapiens CCL3 in MSigDB transcription factor motif sets, through Pathway Commons

CCL3 has its expression controlled by CBFA2T2; CBFA2T3; CEBPA; CEBPB; FOXO4; IRF7; NF1.